adenylate cyclase-activating g-protein coupled receptor signaling pathway
Homo sapiens, Harmonizome dataset GO Biological Process Annotations 2015

The series of molecular signals generated as a consequence of a G-protein coupled receptor binding to its physiological ligand, where the pathway proceeds through activation of adenylyl cyclase activity and a subsequent increase in the concentration of cyclic AMP (cAMP). (Gene Ontology, GO_0007189)

Link: http://amigo.geneontology.org/amigo/term/GO:0007189
Set type: biological process

Genes (50):
- ADCY1 (adenylate cyclase 1)
- ADCY2 (adenylate cyclase 2)
- ADCY3 (adenylate cyclase 3)
- ADCY4 (adenylate cyclase 4)
- ADCY5 (adenylate cyclase 5)
- ADCY6 (adenylate cyclase 6)
- ADCY7 (adenylate cyclase 7)
- ADCY8 (adenylate cyclase 8)
- ADCY9 (adenylate cyclase 9)
- ADM2 (adrenomedullin 2)
- ADORA2B (adenosine A2b receptor)
- ADRB1 (adrenoceptor beta 1)
- ADRB2 (adrenoceptor beta 2)
- ADRB3 (adrenoceptor beta 3)
- CALCA (calcitonin related polypeptide alpha)
- CALCR (calcitonin receptor)
- CALCRL (calcitonin receptor like receptor)
- DRD1 (dopamine receptor D1)
- DRD3 (dopamine receptor D3)
- DRD5 (dopamine receptor D5)
- FSHR (follicle stimulating hormone receptor)
- GALR1 (galanin receptor 1)
- GCGR (glucagon receptor)
- GHRH (growth hormone releasing hormone)
- GHRHR (growth hormone releasing hormone receptor)
- GNA13 (G protein subunit alpha 13)
- GNAL (G protein subunit alpha L)
- GNAQ (G protein subunit alpha q)
- GNAS (GNAS complex locus)
- GNB1 (G protein subunit beta 1)
- GNG2 (G protein subunit gamma 2)
- GPR26 (G protein-coupled receptor 26)
- GPR3 (G protein-coupled receptor 3)
- GPR78 (G protein-coupled receptor 78)
- HRH2 (histamine receptor H2)
- LHCGR (luteinizing hormone/choriogonadotropin receptor)
- NHERF1 (NHERF family PDZ scaffold protein 1)
- OPRM1 (opioid receptor mu 1)
- PDE4D (phosphodiesterase 4D)
- PTGER2 (prostaglandin E receptor 2)
- PTGIR (prostaglandin I2 receptor)
- PTH (parathyroid hormone)
- PTH1R (parathyroid hormone 1 receptor)
- PTHLH (parathyroid hormone like hormone)
- RAPGEF2 (Rap guanine nucleotide exchange factor 2)
- RXFP2 (relaxin family peptide receptor 2)
- S1PR4 (sphingosine-1-phosphate receptor 4)
- TSHR (thyroid stimulating hormone receptor)
- UCN2 (urocortin 2)
- UCN3 (urocortin 3)
